chr8 1801125 1817307
Homo sapiens, miEAA, miRBase Cluster precursor

microRNAs (2):
hsa-mir-3674 hsa-mir-596
